Organism: Homo sapiens
Source: Enrichr library Rummagene transcription factors
Set type: gene sets mined from supplementary tables of open-access papers
Resource: https://rummagene.com/

Genes (95):
- STX6 (syntaxin 6)
- HSPA1L (heat shock protein family A (Hsp70) member 1 like)
- MCMBP (minichromosome maintenance complex binding protein)
- CNN2 (calponin 2)
- STK38 (serine/threonine kinase 38)
- ACOT13 (acyl-CoA thioesterase 13)
- SSU72 (SSU72 homolog, RNA polymerase II CTD phosphatase)
- MRTFA (myocardin related transcription factor A)
- SLA (Src like adaptor)
- LARP4B (La ribonucleoprotein 4B)
- UBAP1 (ubiquitin associated protein 1)
- LPCAT3 (lysophosphatidylcholine acyltransferase 3)
- MSL3 (MSL complex subunit 3)
- CNOT8 (CCR4-NOT transcription complex subunit 8)
- CARS1 (cysteinyl-tRNA synthetase 1)
- RNF20 (ring finger protein 20)
- ARCN1 (archain 1 coat protein complex I subunit delta)
- MMADHC (metabolism of cobalamin associated D)
- MRFAP1 (Morf4 family associated protein 1)
- C1GALT1C1 (C1GALT1 specific chaperone 1)
- HAUS4 (HAUS augmin like complex subunit 4)
- PELO (pelota mRNA surveillance and ribosome rescue factor)
- NDUFB3 (NADH:ubiquinone oxidoreductase subunit B3)
- SLC40A1 (solute carrier family 40 member 1)
- FGFR1OP2 (FGFR1 oncogene partner 2)
- MED11 (mediator complex subunit 11)
- CTDP1 (CTD phosphatase 1)
- PPP1CB (protein phosphatase 1 catalytic subunit beta)
- ARHGDIB (Rho GDP dissociation inhibitor beta)
- CAB39 (calcium binding protein 39)
- SRP54 (signal recognition particle 54)
- UGP2 (UDP-glucose pyrophosphorylase 2)
- RER1 (retention in endoplasmic reticulum sorting receptor 1)
- CAPZB (capping actin protein of muscle Z-line subunit beta)
- VBP1 (VHL binding protein 1)
- PPP1R3D (protein phosphatase 1 regulatory subunit 3D)
- YIPF4 (Yip1 domain family member 4)
- NFKB1 (nuclear factor kappa B subunit 1)
- RNF10 (ring finger protein 10)
- AGPAT1 (1-acylglycerol-3-phosphate O-acyltransferase 1)
- DCPH1 (damage control phosphatase 1)
- PAFAH1B1 (platelet activating factor acetylhydrolase 1b regulatory subunit 1)
- MYL12A (myosin light chain 12A)
- MAX (MYC associated transcriptional regulator X)
- FADD (Fas associated via death domain)
- ARPC5 (actin related protein 2/3 complex subunit 5)
- CPSF2 (cleavage and polyadenylation specific factor 2)
- PLEKHO2 (pleckstrin homology domain containing O2)
- TBL1XR1 (TBL1X/Y related 1)
- HPCAL1 (hippocalcin like 1)
- NKAP (NFKB activating protein)
- MFAP1 (microfibril associated protein 1)
- ATG13 (autophagy related 13)
- SLC8B1 (solute carrier family 8 member B1)
- SCN1B (sodium voltage-gated channel beta subunit 1)
- PPP1R21 (protein phosphatase 1 regulatory subunit 21)
- SLC25A37 (solute carrier family 25 member 37)
- RGS14 (regulator of G protein signaling 14)
- GSKIP (GSK3B interacting protein)
- TACC3 (transforming acidic coiled-coil containing protein 3)
- KCTD21 (potassium channel tetramerization domain containing 21)
- SAFB (scaffold attachment factor B)
- MRFAP1L1 (Morf4 family associated protein 1 like 1)
- MYL12B (myosin light chain 12B)
- PDCD10 (programmed cell death 10)
- ACTR10 (actin related protein 10)
- SH3BP5L (SH3 binding domain protein 5 like)
- SNX20 (sorting nexin 20)
- COPB2 (coat protein complex I subunit beta 2)
- CDC26 (cell division cycle 26)
- MPP1 (MAGUK p55 scaffold protein 1)
- TTC1 (tetratricopeptide repeat domain 1)
- NIT1 (nitrilase 1)
- APH1B (aph-1B gamma-secretase subunit)
- KRCC1 (lysine rich coiled-coil 1)
- PHF23 (PHD finger protein 23)
- TMCO6 (transmembrane and coiled-coil domains 6)
- STAT5A (signal transducer and activator of transcription 5A)
- CPT2 (carnitine palmitoyltransferase 2)
- SDHAF2 (succinate dehydrogenase complex assembly factor 2)
- GABARAPL2 (GABA type A receptor associated protein like 2)
- DHX16 (DEAH-box helicase 16)
- CAPZA1 (capping actin protein of muscle Z-line subunit alpha 1)
- TRMT1L (tRNA methyltransferase 1L)
- PRMT5 (protein arginine methyltransferase 5)
- PIK3CB (phosphatidylinositol-4,5-bisphosphate 3-kinase catalytic subunit beta)
- JAK3 (Janus kinase 3)
- CCDC28A (coiled-coil domain containing 28A)
- DGCR2 (DiGeorge syndrome critical region gene 2)
- ADIPOR1 (adiponectin receptor 1)
- RGS18 (regulator of G protein signaling 18)
- SPOP (speckle type BTB/POZ protein)
- YIPF1 (Yip1 domain family member 1)
- GRAMD1A (GRAM domain containing 1A)
- RRAGA (Ras related GTP binding A)

Gene set: PMC4196925-pone.0109760.s005.xlsx-Supp Table 1 Genes In Immune mo-NFKB1 Mod NFKB1
Study: PMC4196925
